Gene list: PMC3637641-1465-9921-14-38-S3.xlsx-BRONCH UP-Unnamed 6
Species: Homo sapiens
Database: Enrichr library Rummagene signatures
Study: PMC3637641
Set type: gene sets mined from supplementary tables of open-access papers
Resource: https://rummagene.com/

Labelled up (447):
POM121B, ADAM19, TPM3, CD63, RAMP1, MX2, EEF1D, CTXN1, DDTL, ADAM8, LILRA2, NDUFS6, BPIFA1, IGFBP3, UPK1B, ACTR3, CARHSP1, TMPRSS4, KLF2, SDF2L1, FTL, LILRA4, CD83, POM121C, IRAK3,
MSRB1, NAMPT, MRPL15, PSMD11, BIRC3, IFITM2, CEACAM1, DUSP5, H2BC13, RPL31, S100A9, CEACAM5, RPL24, PSMB9, ORM2, POLR2F, GNAI2, CD48, RPL39, POLR2G, MPP1, CCND3, PSTPIP1, GCA, WSB2,
RAC1, KLF6, PLEK, FASN, LDHA, PADI4, STXBP2, ATP6V1B2, S100A8, CCL4L1, TBC1D15, ADM, DDT, ABRACL, PSMB6, CCNA1, CCN2, TALDO1, PSME1, LTB, IFI27L2, CARS1, MX1, S100A10, CCL3,
RAB20, LILRB5, RPS4X, ELF1, SERTAD1, HCLS1, CALM2, ADORA2A, MUC13, FCGR3B, G0S2, ARPC2, NCF1, STOM, APBB1IP, CD74, ACTB, PSG1, CDKN2D, FKBP1C, LYN, CHCHD2, CCR1, OSM, TANK,
H3-3A, ATP5F1EP2, RAB13, DOCK2, SRP19, KPNA2, CD37, PPIF, NAPA, HSPBP1, TOR3A, BASP1, DEFA5, APOD, B2M, IDH2, LITAF, ACSL1, BRI3, GSN, FOXJ1, PSG8, STK10, PLAUR, AQP9,
NCF1C, DNAL4, IL1B, SOD2, TNFAIP6, PSMB8, TLR2, LSP1, GMDS, GLA, LAMTOR5, SERPINA3, PRDX5, FCN2, ATP6V1D, VAMP8, ALDH1L1, ALPL, MT2A, IL1RN, N4BP1, CXCL16, WAS, DNAJC7, FPR1,
MMP9, UBE2S, BCL2A1, LBR, FOSL2, COX5A, SAA1, EEF1G, ENDOG, RRAGC, IL18RAP, MNDA, ATP5PO, TBC1D7, ARPC5L, NFKBIA, MIA, IFI30, NDUFV2, HBB, TNFRSF1A, THEMIS2, CFAP298, IL2RG, IFITM3,
TIMM8B, DUSP4, CASP4, LILRB2, COX7C, MYL6, CPA3, HPCAL1, AP2S1, TAP1, LILRA1, PTAFR, MT-CO1, OSTF1, LILRA3, FGR, C3AR1, PSME4, FCGR3A, RNF149, RGS1, HBA1, PSG4, JPT1, CCL3L1,
RPS6, BTG2, PNMA1, CCL3L3, CDC20, IL1R2, AP3S1, EFHD2, SAA2, TNFRSF1B, GPSM3, PSMA7, PTK2B, RPS2, TNFAIP2, RPS19, NINJ1, MRPL27, PPP2CA, OAZ1, PTGS2, SDCBP, CD53, ZFP36, CXCR4,
MAP1LC3A, AIF1, CST6, ACOT9, TIMP1, CSF3R, HBD, H2BC5, CAPZA1, PTN, CXCL3, TREM1, CHCHD2P9, H2AC8, COTL1, DUSP1, H2AC4, RPEL1, LILRB1, SEMA4D, FKBP1A, RPS10, NDEL1, GABARAP, PROK2,
TNFSF13B, PSG3, NEDD8, IFI35, EPSTI1, NAGK, SH3BGRL3, RPL23A, CLDN7, METTL27, OTUB1, SERPINA1, UQCRFS1, ATP5MC3, PARK7, LCP1, HSPA8, GMFG, HBA2, CORO1A, MRPL47, SF3B5, CAP1, UBE2R2, TNIP1,
CCL20, ARPC3, EHD1, FCER1G, LY96, CFL1, MRPL20, SAMSN1, ATP6V0B, HCK, TYROBP, ATP6V0C, DARS1, MT-ND2, RNASET2, IRF7, CSNK1D, IFI27, CEBPD, PPP2R1A, CD22, FOS, CTSD, RTF2, TAGLN2,
IFIT2, UBB, CEACAM6, IFI44, NDRG1, ZMYND10, H3-5, FLOT1, MMP25, RPE, WDTC1, MT1X, COX6C, IRF1, ITGAX, RPS14, PYHIN1, FOSB, ORM1, IER3, CEBPB, IRAK1, PIK3CD, SLA, PSMB10,
RAB5IF, IFITM1, UCP2, LAPTM5, ATP5F1B, EVI2B, UBN1, TPD52L2, SLC2A3, RRAD, PSG6, LIMS1, ARPC5, TNFSF14, ATP6V1E1, NCF4, ECHS1, KRT8, PLSCR1, PLAU, CXCL1, NCF2, CEACAM7, VPS18, YWHAE,
MCOLN1, CCL4, TOM1, USP10, ARHGDIB, RGS2, H1-2, GNA13, CCRL2, ATP5IF1, PMAIP1, ALDOA, LCN2, ARHGAP9, PTPN6, DIAPH1, CCL4L2, CST7, SAA4, CXCL2, S100A11, COX17, GCNT3, GADD45B, LILRA6,
CCL18, ISG20, CREB5, SPP1, MAP4K4, CLDN3, CASP5, ATP6V0D1, LAP3, FCN1, STK4, GBP5, PSG7, TNFRSF18, IL18R1, ALOX5, TMSB10, PSMA5, PFN1, FAU, VPS35, EGR2, SP110, S100A6, SERF2,
COX4I1, EGR1, HMOX1, PAK1, PSMB7, RASSF2, PPP1R15A, FLNA, DPYSL3, ZFP36L1, PSG9, LCP2, HSPA1B, ACP5, CDKN1A, PFDN2, SLC2A14, ZYX, NCF1B, AREG, BTG1, GDF15, SNX10, SLC43A3, ENO1,
PSMB3, VASP, TPM4, ALOX5AP, DDIT3, IFNGR2, MUC1, LRRC23, MGAM, NFKBIE, IFI27L1, SQOR, RSPH14, ARPC1B, HSPA1A, ATP5F1E, CDA, IGSF6, UQCRFS1P1, IER2, RPL13, POM121
